Organism: Mus musculus
Source: miEAA, NPInter mature

microRNAs (2):
- mmu-miR-450a-5p
- mmu-miR-154-5p

microRNA set: NONMMUG027947
